acute leukemia
Homo sapiens, Alliance of Genome Resources disease annotations

A lymphoid leukemia that occurs when a hematopoietic stem cell undergoes malignant transformation into a primitive, undifferentiated cell with abnormal longevity producing large numbers of white blood cells to be produced and enter the blood stream.

Identifier: DOID:12603
Synonyms: stem cell leukaemia; stem cell leukemia
Parent terms: is a lymphoid leukemia
Child terms with annotated genes: acute lymphoblastic leukemia (153); acute biphenotypic leukemia (1)
Evidence codes: IEA electronic annotation

Associated genes (3):
- MEIS3P2 (Meis homeobox 3 pseudogene 2): implicated via orthology, IEA based on CUP9 (Sce)
- TGIF2 (TGFB induced factor homeobox 2): implicated via orthology, IEA based on CUP9 (Sce)
- TGIF2LX (TGFB induced factor homeobox 2 like X-linked): implicated via orthology, IEA based on CUP9 (Sce)

Further genes annotated to more specific terms (151):
CD80, ZEB2, TAL2, EPHX1, CBL, RPL5, HLA-DQB1, GSR, DBP, TES, CYP1A1, NOTCH1, CYP2D6, GSTM1, RPL10, CD86, PHF6, TAL1, BCL11A, PTEN, HDAC1, RPL11, BCL2, NOS3, IL6,
HK1, CNTN2, HDAC2, THBD, CD40, MTR, JAK1, MYB, SNRPE, CYP3A5, TM9SF2, F3, CARD11, IFNG, CCND1, ABCB1, TCN2, TLX1, GFI1B, HLA-DQA1, LMO2, MTHFR, MEFV, GNB1, BCL2L1,
IRF4, GPX1, TCL1A, CTLA4, CDKN2A, TFPI, BTK, KDM3B, HDAC4, TYMS, NUP214, KMT2A, TNF, DHFR, CYBA, GSTP1, DNTT, FOXP3, MYC, NBN, CCDC50, NQO1, MTRR, TERT, PECAM1,
DKC1, BCR, CD274, PON1, PAX5, EZH2, LYL1, CREBBP, TP53, TEF, TPMT, IL5, STAT5A, XRCC1, KRAS, CD163, F13A1, ERCC1, IKZF1, ABCG2, DNMT3A, DPYD, CSF3, CSPG4, IL10,
CAST, CD68, ITPA, HFE, MS4A1, CTCF, GH1, PDGFRA, ERCC2, ABCC2, TNFRSF10A, CXCR4, ABL1, DNMT3B, NOTCH3, TNFSF13, TTC12, ENG, FAS, GPI, NUP98, CYP2B6, CD46, CD40LG, PRAME,
HMGA1, APOE, KDM6A, IL1A, IL1B, BRD2, H1-2, GNAS, AICDA, ABO, AKR1C3, FLT3, FGA, ICAM1, BAX, CFB, CD79B, NRAS, HLF, KDM2B, NAT2, GSTT1, RPL10L, IL1RN, DOT1L,
JAK3
